Curated Gene Ontology annotations of one organism
Evidence codes: IDA direct assay; ISS sequence or structural similarity

DNA ADP-ribosylation (biological process, GO:0030592)
- Q9GV36 (Pierisin): involved in, ISS

apoptotic process (biological process, GO:0006915)
- Q9GV36: involved in, IDA PMID:10971585

2'-deoxyguanosine DNA ADP-ribosyltransferase activity (molecular function, GO:0030591)
- Q9GV36: enables, ISS

Organism: Pieris brassicae
